Organism: Danio rerio
Source: Gene Ontology annotations
Aspect: biological process
Evidence codes: ISS sequence or structural similarity

Genes annotated directly (1):
- kcmf1 (potassium channel modulatory factor 1): involved in, ISS

GO term: negative regulation of HRI-mediated signaling
Any process that stops, prevents, or reduces the frequency, rate or extent of HRI-mediated signaling.
Identifier: GO:0141191
Parent terms: is a biological regulation
